chromaffin granule membrane
Mus musculus, Gene Ontology annotations

The lipid bilayer surrounding a chromaffin granule, a specialized secretory vesicle found in the cells of adrenal glands and various other organs, which is concerned with the synthesis, storage, metabolism, and secretion of epinephrine and norepinephrine.

Identifier: GO:0042584
Parent terms: is a secretory granule membrane; part of chromaffin granule
Aspect: cellular component
Evidence codes: IBA biological aspect of ancestor; IDA direct assay; IEA electronic annotation; ISO sequence orthology; ISS sequence or structural similarity

Genes annotated directly (4):
- Slc17a9 (solute carrier family 17, member 9): located in, IDA (part of adrenal medulla) PMID:18375752; IEA; ISO (part of adrenal gland) PMID:18375752
- Cyb561 (cytochrome b-561): is active in, IBA | located in, IDA PMID:16256064; ISS; IEA
- Sri (sorcin): colocalizes with, IEA; ISO
- Anxa7 (annexin A7): colocalizes with, IEA; ISO

Genes annotated directly: located in, IEA (5):
Dbh, Syt2, Dnajc5, Atp8a1, Syt1
